Toluene
Homo sapiens, Harmonizome dataset CTD Gene-Chemical Interactions

The simplest member of the class toluenes consisting of a benzene core which bears a single methyl substituent. (Chemical Entities of Biological Interest Ontology, CHEBI_17578)

Link: http://ctdbase.org/detail.go?type=chem&acc=D014050
Set type: chemical
Association: gene-chemical associations by manual literature curation
Measurement: association by literature curation

Genes (35):
IL2 GRIN2A GABRA1 GSTP1 TP53 HSD3B1 KCNJ6 FN1 GFAP GRIN2B CRH POR GABRB1 CHRNA4 CHRNA3 GSTM1 GLRA1 NTF3 HSPA5 NGF CASP3 KCNMA1 POMC CYP2E1 CYP1A1
HTR3A NQO1 PTGS2 CAT CHRNB2 ALB CHRNA7 CYP1A2 RB1 GDNF
